Phenotype: increased histone H3-K4 methylation at mating type locus during vegetative growth
Species: Schizosaccharomyces pombe
Database: PomBase single-locus phenotype annotations
Description: A cellular process phenotype observed in the vegetative growth phase of the life cycle in which the methylation of lysine at position 4 of histone H3 at the mating type locus occurs to a greater extent than normal.
Identifier: FYPO:0005063
Synonyms: increased histone H3 K4 methylation at mating type locus during vegetative growth; increased histone H3K4 methylation at mating type locus during vegetative growth; increased histone H3K4me at mating type locus during vegetative growth; increased histone lysine H3 K4 methylation at mating type locus during vegetative growth
Parent terms: is a increased histone methylation during vegetative growth; is a abnormal histone H3-K4 methylation during vegetative growth

Genes whose perturbation gives this phenotype (8):
- rhp6 (ubiquitin-conjugating enzyme E2 2): rhp6+ (wild_type, Overexpression, Co-immunoprecipitation experiment) PMID:12417737
- cul4 (CLRC complex subunit, cullin 4): cul4delta (deletion, Chromatin immunoprecipitation experiment) PMID:16157682
- raf2 (CLRC ubiquitin ligase complex subunit Raf2): raf2delta (deletion, Chromatin immunoprecipitation experiment) PMID:16157682
- ubc15 (ubiquitin-conjugating enzyme Ubc15): ubc15+ (wild_type, Overexpression, Co-immunoprecipitation experiment) PMID:12417737
- pcr1 (DNA-binding transcription factor Pcr1): pcr1delta (deletion, Chromatin immunoprecipitation experiment) PMID:15292231
- atf1 (Atf-CREB family transcription factor Atf1): atf1delta (deletion, Chromatin immunoprecipitation experiment) PMID:15292231
- raf1 (CLRC ubiquitin ligase complex WD repeat subunit Raf1/Dos1): raf1delta (deletion, Chromatin immunoprecipitation experiment) PMID:16157682
- clr6 (class 1 histone deacetylase Clr6): clr6-1 (amino_acid_mutation, Not assayed or wild type, Chromatin immunoprecipitation experiment) PMID:15292231
